outer plaque of mitotic spindle pole body
Aspergillus nidulans FGSC A4, Gene Ontology annotations

One of three laminate structures that form the mitotic spindle pole body; the outer plaque is in the cytoplasm.

Identifier: GO:0061499
Parent terms: is a outer plaque of spindle pole body; part of mitotic spindle pole body
Aspect: cellular component
Evidence codes: IBA biological aspect of ancestor; IEA electronic annotation

Genes annotated directly (2):
- mipA: is active in, IEA
- ANIA_02459 (protein sepK): is active in, IBA
